Gene set: ileum inflammation
Species: Mus musculus (genes given as human orthologs)
Database: Harmonizome dataset MPO Gene-Phenotype Associations
Link: http://www.informatics.jax.org/searches/Phat.cgi?id=MP:0009482
Set type: phenotype
Association: gene-phenotype associations from phenotyping studies of knockout mice
Measurement: association by various assays depending on phenotype

Genes (8):
RC3H1, FERMT1, AGR2, IL4, MUC2, INPP5D, IL13, TNF
